Organism: Xenopus laevis
Source: Gene Ontology annotations
Aspect: cellular component
Further genes annotated only to more specific terms: 382
Evidence codes: IEA electronic annotation

Genes annotated directly (3):
- wdr77.S (WD repeat domain 77 S homeolog): part of, IEA
- pcgf2.S (polycomb group ring finger 2 S homeolog): part of, IEA
- pcgf2.L (polycomb group ring finger 2 L homeolog): part of, IEA

GO term: transferase complex
A protein complex capable of catalyzing the transfer of a group, e.g. a methyl group, glycosyl group, acyl group, phosphorus-containing, or other groups, from one compound (generally regarded as the donor) to another compound (generally regarded as the acceptor).
Identifier: GO:1990234
Parent terms: is a catalytic complex
Child terms with annotated genes: ubiquitin ligase complex (106); EKC/KEOPS complex (4); glycosylphosphatidylinositol-N-acetylglucosaminyltransferase (GPI-GnT) complex (1); palmitoyltransferase complex (3); CAAX-protein geranylgeranyltransferase complex (2); glycine cleavage complex (2); protein farnesyltransferase complex (2); Rab-protein geranylgeranyltransferase complex (4); oligosaccharyltransferase complex (13); polyprenyl diphosphate synthase complex (4); methyltransferase complex (55); fatty acid beta-oxidation multienzyme complex (2); GPI-anchor transamidase complex (5); oxoglutarate dehydrogenase complex (6); methionine adenosyltransferase complex (1); transferase complex, transferring phosphorus-containing groups (106); SUMO ligase complex (6); 2-(3-amino-3-carboxypropyl)histidine synthase complex (2); branched-chain alpha-ketoacid dehydrogenase complex (2); acetyltransferase complex (64); sulfurtransferase complex (3)
